# aldehyde dehydrogenase (NAD+) activity

Organism: Homo sapiens
Source: Gene Ontology annotations
Aspect: molecular function
Evidence codes: EXP inferred from experiment; IBA biological aspect of ancestor; IDA direct assay; IEA electronic annotation; IMP mutant phenotype; ISS sequence or structural similarity; TAS traceable author statement

Catalysis of the reaction: an aldehyde + H2O + NAD+ = a carboxylate + 2 H+ + NADH.

Genes annotated directly (11):
- ALDH3A1 (aldehyde dehydrogenase 3 family member A1): enables, IDA (occurs in cytosol; part of cellular detoxification of aldehyde) PMID:12706498; IDA PMID:1737758; IDA PMID:22339434; IBA; 1 more
- ALDH2 (aldehyde dehydrogenase 2 family member): enables, IDA (has input 3,4-dihydroxyphenylacetaldehyde; part of dopamine catabolic process; has output (3,4-dihydroxyphenyl)acetate) PMID:16956664; IDA PMID:20062057; IDA (has input acrolein; has output acrylate; has input (E)-4-hydroxynon-2-enal; has output (E)-4-hydroxynon-2-enoate; has input malonaldehyde) PMID:22339434; IDA PMID:27521998; 3 more
- ALDH1B1 (aldehyde dehydrogenase 1 family member B1): enables, IDA (has input propanal; has input hexanal; has input nonanal; has input (E)-4-hydroxynon-2-enal; has input malonaldehyde) PMID:20616185; IEA; IBA
- ALDH7A1 (aldehyde dehydrogenase 7 family member A1): enables, IDA (has input nonanal; has output nonanoate) PMID:20207735; IDA (has input hexanal; has output octanoate) PMID:20207735; IDA (has input octanal; has output octanoate) PMID:21338592; IDA (has input (E)-4-hydroxynon-2-enal; has output (E)-4-hydroxynon-2-enoate) PMID:21338592; 7 more
- ALDH4A1 (aldehyde dehydrogenase 4 family member A1): enables, IDA PMID:4015840
- ALDH1A1 (aldehyde dehydrogenase 1 family member A1): enables, IDA PMID:12941160; IMP PMID:15623782; TAS PMID:1709013; EXP PMID:17175089; 6 more
- ALDH3A2 (aldehyde dehydrogenase 3 family member A2): enables, IMP (occurs in skin fibroblast) PMID:15110319; EXP PMID:18035827; EXP PMID:18182499; EXP PMID:22633490; 6 more
- ALDH3B2 (aldehyde dehydrogenase 3 family member B2): enables, IEA; IBA
- ALDH1L2 (aldehyde dehydrogenase 1 family member L2): enables, IBA
- ALDH9A1 (aldehyde dehydrogenase 9 family member A1): enables, EXP PMID:10702312; IDA PMID:1799975; IDA PMID:2071588; IDA PMID:2925663; 3 more
- ALDH16A1 (aldehyde dehydrogenase 16 family member A1): enables, IBA

Genes annotated directly: enables, IBA; IEA (4):
ALDH1A2, ALDH1A3, ALDH1L1, ALDH3B1

Further genes annotated to more specific terms (9):
ADH4, ADH5, AKR1B1, AKR1B10, AKR1C3, AKR1C4, ALDH5A1, ALDH8A1, HSD17B13

Identifier: GO:0004029
Parent terms: is a aldehyde dehydrogenase [NAD(P)+] activity
Child terms with annotated genes: retinal dehydrogenase (NAD+) activity (11); L-glutamate gamma-semialdehyde dehydrogenase (NAD+) activity (1); succinate-semialdehyde dehydrogenase (NAD+) activity (2); betaine-aldehyde dehydrogenase (NAD+) activity (1); phenylacetaldehyde dehydrogenase (NAD+) activity (1); formaldehyde dehydrogenase (NAD+) activity (3); benzaldehyde dehydrogenase (NAD+) activity (5); aminobutyraldehyde dehydrogenase (NAD+) activity (3); aminomuconate-semialdehyde dehydrogenase (NAD+) activity (1); 4-trimethylammoniobutyraldehyde dehydrogenase (NAD+) activity (1); fatty aldehyde dehydrogenase (NAD+) activity (11); 3-deoxyglucosone dehydrogenase (NAD+) activity (1); farnesal dehydrogenase (NAD+) activity (1); acetaldehyde dehydrogenase (NAD+) activity (4)
